# Orotic Aciduria II

Organism: Homo sapiens
Source: Rat Genome Database disease ontology annotations
Evidence codes: IAGP association of genotype and phenotype

Genes annotated directly (1):
- UMPS (uridine monophosphate synthetase): IAGP from ClinVar PMID:25741868

Identifier: DOID:9008120
Synonyms: OMP Decarboxylase Deficiency; Orotidylic Decarboxylase Deficiency
Parent terms: is a purine-pyrimidine metabolic disorder
